Organism: Danio rerio
Source: ZFIN single-gene phenotypes, by affected structure or process
Aspect: biological process

Genes whose perturbation gives this phenotype (1):
- cdh2 (cadherin 2, type 1, N-cadherin (neuronal)): (disrupted) ch100Tg + MO1-cdh2 ZDB-PUB-130125-9

Phenotype: neuron cell-cell adhesion
The attachment of a neuron to another cell via adhesion molecules.
Identifier: GO:0007158
Synonyms: neuron adhesion; neuronal cell adhesion
Parent terms: is a cell-cell adhesion
